GDP-mannose biosynthetic process
Pseudomonas aeruginosa PAO1, Gene Ontology annotations

The chemical reactions and pathways resulting in the formation of GDP-mannose, a substance composed of mannose in glycosidic linkage with guanosine diphosphate.

Identifier: GO:0009298
Synonyms: GDP-mannose anabolism; GDP-mannose biosynthesis; GDP-mannose formation; GDP-mannose synthesis
Parent terms: is a nucleotide-sugar biosynthetic process; is a GDP-mannose metabolic process
Aspect: biological process
Evidence codes: IBA biological aspect of ancestor; IDA direct assay; IEA electronic annotation

Genes annotated directly (4):
- algA (bifunctional mannose-1-phosphate guanylyltransferase/mannose-6-phosphate isomerase): involved in, IBA; IEA
- wbpW (phosphomannose isomerase/mannose-1-phosphate guanylyl transferase): involved in, IDA PMID:9781879; IBA; IEA
- pslB (biofilm formation protein PslB): involved in, IBA; IEA
- algC (phosphomannomutase): involved in, IEA
